Organism: Mus musculus
Source: miEAA, GO Annotations indirect mature

microRNAs (19):
mmu-miR-103-3p, mmu-miR-107-3p, mmu-miR-15a-5p, mmu-miR-15b-5p, mmu-miR-16-5p, mmu-miR-1906, mmu-miR-1907, mmu-miR-195a-5p, mmu-miR-322-5p, mmu-miR-3473c, mmu-miR-450b-5p, mmu-miR-452-3p, mmu-miR-466d-5p, mmu-miR-466i-5p, mmu-miR-466k, mmu-miR-466l-5p, mmu-miR-497a-5p, mmu-miR-574-5p, mmu-miR-804

microRNA set: D-xylose 1-dehydrogenase (NADP+) activity (GO:0047837)
